Organism: Mus musculus
Source: miEAA, NPInter mature

microRNAs (23):
- mmu-miR-7a-5p
- mmu-miR-204-5p
- mmu-miR-338-3p
- mmu-miR-544-5p
- mmu-miR-328-3p
- mmu-miR-217-5p
- mmu-miR-410-3p
- mmu-miR-370-3p
- mmu-miR-143-3p
- mmu-miR-216a-5p
- mmu-miR-330-5p
- mmu-miR-7670-3p
- mmu-miR-5127
- mmu-miR-211-5p
- mmu-miR-326-3p
- mmu-miR-216b-5p
- mmu-miR-344d-3p
- mmu-miR-7b-5p
- mmu-miR-340-5p
- mmu-miR-6395
- mmu-miR-199b-5p
- mmu-miR-199a-5p
- mmu-miR-344e-3p

microRNA set: NONMMUG017977
